Cone-shaped epiphyses of the distal phalanges of the hand
Homo sapiens, Human Phenotype Ontology gene annotations

Identifier: HP:0010248
Synonyms: Cone-shaped end part of the outermost hand bones
Parent terms: is a Cone-shaped epiphyses of the phalanges of the hand; is a Abnormality of the epiphyses of the distal phalanx of finger

Genes with this phenotype in their diseases (2):
- FLNA (filamin A): Melnick-Needles syndrome (OMIM:309350, 1/1)
- MRPS28 (mitochondrial ribosomal protein S28): combined oxidative phosphorylation deficiency 47 (OMIM:618958, 1/1)
